HEC50B
Homo sapiens, Harmonizome dataset CCLE Cell Line Gene Expression Profiles

cell line derived from endometrium (Cancer Cell Line Encyclopedia)

Set type: cell line
Association: gene-cell line associations by differential expression of gene across cell lines
Measurement: gene expression by microarray

High expression (195):
PKD2L2, FBXL16, AXIN1, FLJ45513, UTP6, MRPL28, DMC1, METTL22, RPE, LOC100506860, MTHFD1L, RAD21L1, CFLAR-AS1, LINC00472, PROC, DNAJC24, SPX, MCMDC2, OGFRL1, TEX14, ESAM, SDHD, RRN3, SPACA7, OR1Q1,
SFT2D1, ULBP1, DNASE1L1, TMEM186, SMIM10, DLAT, LRRFIP1, UCHL5, NUDT13, NUP43, GPR22, DEPDC4, TTC12, LOC100506325, PTGR2, ZFAND1, DNAJA2, QNG1, TCF24, ATIC, NUDCD1, LYPLA1, METTL5, SPATA24, NOCT,
METRN, TMEM33, WDR45B, SEC14L1, PCED1B, DISC1, FAM13B, MTERF3, RNASEH1, TAF1A, HEMK2, TMEM177, AKR1D1, ZW10, SYCP2, LOC284080, DDIAS, GNAS-AS1, DOCK4, NOC3L, ZSCAN32, SULT1C4, CATSPERZ, INSC, ARL6IP6,
EOLA2, IMMP1L, HSPA9, CHIC2, DNAJA3, GLRX2, CEP20, CAPN15, LOC100289092, SHISA3, NBN, GPT2, RACK1, ALKBH8, YARS2, PRELID1, ZC3H15, NIP7, LARP1B, HKDC1, PRKCE, NANOS2, KLHL35, EIF3M, DDX18,
WDR12, LPP, TRIQK, IL11, DUS4L, NUP54, EREG, CLNK, IMPA1, TGDS, ERFE, PIGL, NLRP1, GRPEL2, GART, C9, RP1, WDR74, MRPL47, USP25, HEATR1, ADPRM, DEPDC1, TFB1M, ANP32CP,
MTFR1, LAMC3, SCARF1, TRIM41, SARS1, PGBDF, JPT2, TNFRSF12A, ECT2, FASTKD3, NOSTRIN, THRB, SLC17A3, LOC1720, LINC00474, OSGEPL1, ACMSD, WDR3, CCDC93, CTPS1, ANTKMT, TKTL1, CCDC198, DSCR8, SLC2A2,
DUSP19, RCCD1, TSLIG2, RPL10, NCAM1, LRP12, KARS1, ANKS3, DHODH, STUB1, MAGEB6, IFRD1, RRP15, CAHM, HSPA13, LOC100506498, RAD51C, LOC339166, TMEM182, MITD1, UTP4, PRPS1L1, ZFP62, G6PC2, XPO6,
RIPPLY1, ECSCR, VASP, METTL21A, SLC25A24, SLC9B1, DNM1L, XCR1, LUC7L, TM4SF18, TRIM55, TOM1L1, COL13A1, CRYGN, AGPS, F12, PCDHGB7, MORN4, OSBPL10, BCAS2

Low expression (169):
PCMTD1, BPNT2, UBXN2B, NSMAF, UBE2L6, SDCBP, TRIM4, PVRIG, FAM193A, LINC00347, SLC25A46, OR2H2, DDO, AP2A2, PEX1, GPR17, SLC5A8, ATMIN, FLJ37035, FAM53B, PHRF1, LYPLAL1, WDTC1, EFNB1, ZNF324,
TFCP2, KDM5A, PIAS4, AGPAT3, HDHD3, ADH1B, TBC1D14, SESN1, HEBP2, HMGCS1, ZBTB45, ANKRD33, PPP2R2D, DEAF1, MTCH2, LOC728084, DKFZp451B082, C16orf78, ZNF264, SPEM2, MRFAP1L1, FGF20, TREML4, JUND, AK9,
ZNF426, DYRK1A, ZNF223, ERMAP, FANCD2OS, CIC, GAK, GMIP, SLC5A9, GABRA5, ZNF222, WDR7, RLN1, VMO1, TTC33, GANC, URGCP, ZNF605, MZF1, TMEM59, PCGF5, TTC23L, ZNF585A, EMILIN1, MANBA,
AHCYL2, SPIDR, EIF2AK1, ZNF268, TESK1, CHMP2A, LOC100507277, RIMOC1, XXYLT1, UBE2V2, P2RY14, ZSWIM2, CYP4V2, ZKSCAN3, FBXW4P1, DYNC2I2, LOC340017, COPE, ALKBH3, CASP3, DCAF5, ZNF529, ZNF350, CPNE6, DGKB,
UBE2M, GET3, ANKRD10, ZNF687, ZNF750, SUSD6, TRIM51, ZNF836, GAPVD1, RALGAPA2, IL38, RNF103, KLHL42, BPIFB1, SPATA7, STK26, USP20, KLHDC10, AP4M1, ATP7A, HTT, HGSNAT, POLM, NAGK, RPRD1A,
C19orf18, CHFR, ZRANB1, TEX56P, ZNF318, TTLL11, CORO6, ZBTB35, PPP1R12C, SPPL2C, UPF3A, AVPR2, TACR3, XRN1, ATP13A2, USE1, MAU2, NLGN4Y, KDM5C, OLR1, LRPAP1, PEX6, PNPLA6, CDKN2AIP, ADD1,
OST4, CEP350, ARL11, PMP2, BRD10, H2BC10, BTG2, HADH, ERCC6, GALC, ZNF304, ING1, MXD4, SSR4P1, DMRT2, ZNF10, RBM23, KIAA0232, LOC284788
